# PMC9170821-JCMM-26-3183-s001.xlsx-Mic DAPI ERG VaDadj Vs NC-Gene ERG

Organism: Homo sapiens
Source: Enrichr library Rummagene transcription factors
Set type: gene sets mined from supplementary tables of open-access papers
Resource: https://rummagene.com/

Genes (704):
A2M, ABCC4, ABHD12, ABHD3, ABR, ACER3, ACSL1, ADAM10, ADAMTS17, ADAMTS19, ADAP2, ADGRG1, ADGRG6, AFF1, AFF4, AHCTF1, AHSA1, AKR1B1, ALOX15B, ALPK1, ALPK3, AMPD2, ANAPC16, ANK2, ANKMY1,
ANKS1B, ANKUB1, AOPEP, APBB1IP, APP, ARAP1, ARHGAP15, ARHGAP17, ARHGAP20, ARHGAP22, ARHGAP25, ARHGAP26, ARHGAP5, ARHGAP6, ARRB2, ARRDC2, ARRDC3, ASAH1, ASCC3, ATP13A3, ATP1B3, ATP2C1, ATP5F1B, ATP6V0A1, ATP6V1C1,
ATP8B4, AZIN1, AZIN2, B2M, B3GNT5, B4GALT1, BACH1, BAG3, BANP, BAZ2A, BCAS2, BCL2L1, BCL2L11, BHLHE41, BIN2, BLTP1, BMP2K, BMPR2, BNIP3L, BRWD3, BTG1, BTG2, C1QB, C3, C5AR1,
CABLES1, CACUL1, CACYBP, CALCOCO2, CAMK1D, CASP1, CC2D2B, CCNG2, CCNH, CCNL1, CCT3, CCT4, CCT5, CD14, CD163, CD55, CD69, CD74, CDK14, CEACAM1, CEACAM5, CEACAM6, CEACAM7, CEBPD, CECR2,
CELF2, CEMIP2, CERK, CERS6, CFLAR, CGAS, CHD1, CHD9, CHORDC1, CHPT1, CHST11, CLEC1A, CLK1, CMTM7, CNTNAP2, COPA, CPED1, CPM, CREBRF, CREG1, CREM, CRIM1, CSF1R, CSF3R, CSGALNACT1,
CSMD1, CST3, CSTPP1, CTNNA3, CTNNB1, CTSH, CTSZ, CTTNBP2, CWF19L2, CX3CR1, CXCR4, CYFIP1, CYP27A1, CYRIA, DDX5, DDX60, DEK, DENND2B, DENND3, DGKD, DHRS3, DHTKD1, DIPK1A, DLEU7, DLGAP2,
DNAJA1, DNAJA4, DNAJB1, DNAJB6, DNMT3A, DPH6, DPYD, DUSP1, DUSP10, DUSP16, DYSF, EDEM1, EDIL3, EEF1A1, EEF1A1P5, EIF1, EIF4G3, EIF5, ELF1, ELF2, ELL2, ELMO1, ELOVL5, EML4, ENGASE,
ENO4, ENTPD1, EPB41L2, EPB41L3, EPHB2, EPSTI1, ERC2, ERGIC1, ESRRG, ESYT2, ETV5, EYA2, FAM110B, FAM13A, FAM168A, FAR2, FAU, FBXL14, FBXO34, FCGBP, FCGR1A, FCGR1BP, FCGR2A, FCHO2, FKBP4,
FKBP5, FMN1, FNDC3A, FOSL2, FOXP2, FRMD5, FSCN1, FTH1, FTL, FUT8, FXR1, FYB1, GAB1, GALNT10, GAREM1, GATM, GCNT2, GKAP1, GLDN, GLS, GLUL, GNA13, GNAS, GPBP1, GPHRA,
GPHRB, GPM6B, GPNMB, GPR155, GPR183, GPRIN3, GRB2, GRID2, H2AC4, H2AC8, H2BC11, H2BC18, H2BC5, HBP1, HCLS1, HERC4, HERPUD1, HIBCH, HIF1A, HIKESHI, HIVEP2, HIVEP3, HK2, HMOX1, HNRNPA2B1,
HNRNPA3, HNRNPDL, HNRNPU, HP1BP3, HRH1, HSP90AA1, HSP90AA4P, HSP90AB1, HSP90AB3P, HSPA1A, HSPA1B, HSPA4, HSPA4L, HSPA8, HSPA9, HSPB1, HSPD1, HSPE1, HSPH1, HTRA1, ID2, IER5, IFI44, IFI44L, IGF1R,
IKZF1, IKZF2, IL17RA, IL1RAPL1, IL21R, INO80D, INPP4A, INPP4B, INPP5D, IPCEF1, IQGAP2, IRF2BP2, IRS2, ITGA6, ITGAL, ITGAV, ITSN1, JAK1, JAK2, JAZF1, JDP2, JUND, KANSL1, KANSL1L, KATNAL2,
KCNIP1, KCNIP4, KCNK13, KCNMB1, KCNQ3, KHDRBS1, KIF16B, KIF26B, KIF2A, KIRREL3, KLHL2, KLHL24, KLHL6, KYNU, LAMA2, LCP1, LCP2, LGMN, LHFPL2, LINGO1, LITAF, LMO2, LPAR1, LPCAT1, LPCAT2,
LRIG1, LRP4, LRRK1, LYVE1, MAGI2, MALT1, MAMDC2, MAN1A1, MAN2A1, MANBA, MAP3K8, MAP4K4, MAT2A, MB21D2, MBNL2, MBOAT7, MCF2L, MCTP1, MCU, MCUB, MECP2, MED12L, MEF2A, MERTK, METTL21A,
MFSD1, MGAT1, MGAT4A, MIB1, MKNK2, MLKL, MORC3, MORF4L2, MRC1, MRPL18, MRPS6, MS4A14, MS4A6A, MS4A6E, MSN, MSR1, MT-CO2, MT-CO3, MT-CYB, MT-ND1, MT-ND2, MT-ND3, MT-ND4, MT-ND4L, MTCH1,
MTHFD1L, MX1, MX2, MXD1, MYO1F, MYOF, NAA16, NAA50, NAF1, NAIP, NAMPT, NCAM1, NCAM2, NCF1, NCF1B, NCF1C, NCK2, NEK10, NEK6, NFAT5, NFE2L2, NFIA, NFIL3, NFKB1, NFKBIA,
NHSL1, NIBAN1, NIPBL, NKAIN2, NKRF, NLGN4X, NLGN4Y, NOP58, NOS1AP, NOTCH2, NR4A2, NRXN3, NSD1, NTM, NUBPL, NUCB1, NUDC, NUDT9, NUFIP2, OGA, OGFRL1, OPRM1, OTULIN, OXR1, P2RY12,
P4HA1, P4HA2, PABPC1, PABPC3, PACSIN2, PALD1, PAPOLA, PAPOLG, PAQR3, PARP14, PARP4, PARP8, PARVG, PCDH9, PCNX2, PCSK5, PDCD4, PDE3B, PDE4D, PDE4DIP, PDE8A, PEAK1, PER1, PFKFB3, PGS1,
PIK3AP1, PIK3CD, PIK3IP1, PKDCC, PLAC8, PLAT, PLAUR, PLCG2, PLD1, PLP1, PLPP1, PLSCR1, PLXNC1, PLXND1, PNRC1, POLB, POU2F2, PPID, PPP1CB, PPP1R15A, PPP2R2B, PPP6R2, PRDM1, PRDM11, PRKACB,
PRKCA, PRKCH, PRNP, PRUNE2, PSG1, PSG3, PSG4, PSG6, PSG7, PSG8, PSG9, PTCHD4, PTGES3, PTPRD, PTPRG, PTPRJ, PTPRN2, R3HDM2, RAB10, RAB11A, RAB20, RABGAP1L, RALGPS2, RANBP2, RANBP3,
RANGAP1, RAPGEF1, RASGEF1B, RASGEF1C, RASSF2, RASSF8, RBFOX1, REL, RGS16, RHOQ, RIPK2, RNF144B, RNF213, RNF220, RORA, RPL11, RPL13, RPL18, RPL19, RPL29, RPL3, RPL6, RPL7A, RPL8, RPLP1,
RPS14, RPS15, RPS16, RPS18, RPS19, RPS2, RPS25, RPS3, RPS9, RTN1, RTTN, RUNX3, RYBP, S100Z, SAMD9L, SAMHD1, SARAF, SAT1, SCARB2, SCFD2, SDCBP, SEC14L1, SELENOP, SEMA4D, SERF2,
SERINC5, SERPINB9, SERPINE1, SERPINH1, SESN1, SESN3, SETD5, SF1, SGK1, SH3BP5, SH3RF3, SHISAL2A, SHMT1, SHOC1, SHTN1, SIPA1L1, SKI, SKIC8, SLC22A23, SLC24A2, SLC26A3, SLC2A14, SLC2A3, SLC2A5, SLC38A2,
SLC39A11, SLC7A5, SLC7A7, SLCO2B1, SMCHD1, SMIM35, SMS, SMURF1, SNAP23, SNCA, SNX1, SNX3, SNX9, SOCS6, SOD1, SP140, SP140L, SPATA6, SPATS2L, SPON1, SPP1, SPRED1, SPTLC2, SPTLC3, SQSTM1,
SRGAP1, SRGAP3, SRSF7, SSBP2, ST13, ST13P4, ST13P5, ST3GAL1, ST6GAL1, ST6GALNAC3, ST7, STARD13, STAT1, STAT3, STAT6, STIP1, STX8, STXBP3, SUGT1, SYAP1, SYNDIG1, TACC1, TAMALIN, TANK, TBC1D12,
TBC1D14, TBC1D2B, TBC1D8, TCEAL9, TCF12, TCP1, TENT4B, TENT5A, TF, TFRC, TGFA, TGFBI, TGFBR1, THEMIS2, THRB, TIAM1, TLE3, TLN2, TMEM131L, TMEM144, TMEM156, TMEM163, TMEM176B, TMEM243, TMEM51,
TMEM65, TNFRSF1B, TNRC18, TNS3, TOP1, TPT1, TPT1P8, TRA2B, TRIM26, TRIM66, TRPM2, TSC22D3, TSHZ1, TTLL7, TTYH3, TXNIP, UBB, UBC, UBE2B, UBE2D2, UBE2D3, UBXN2B, UGCG, ULK4, USP36,
USPL1, UST, VAPA, VEGFA, VKORC1L1, VRK2, WBP1L, WDR70, WIPI1, XAF1, XPO1, XYLT1, YBX3, YPEL3, YTHDC1, ZBTB1, ZBTB16, ZC3HAV1, ZCCHC2, ZDHHC21, ZFAND2A, ZFAND5, ZFP36L1, ZFPM2, ZHX2,
ZNF608, ZNF609, ZNF706, ZNRF2

Study: PMC9170821
